P30-OHK
Homo sapiens, Harmonizome dataset Sanger Dependency Map Cancer Cell Line Proteomics

cell line derived from B-Lymphoblastic Leukemia Tumour (Cell Model Passports, SIDM00364)

Link: https://cellmodelpassports.sanger.ac.uk/passports/SIDM00364
Set type: cell line
Association: gene-cell line associations by differential expression of genes across cell lines
Measurement: protein expression by mass spectrometry

Higher abundance (98):
WDR73, LOC105376464, DDAH2, MAPKAPK2, CDCA8, GINS3, KCTD1, PDS5A, COPD2, MED4, CAB39L, SAP30, DCK, MAT2B, FERMT1, CLDN12, HMGN3-AS1, C12orf57, DDB1, RBBP4, PRR3, KIAA1143, HYPK, UBE2T, RUNX1,
PPP6R3, MED1, FAIM, ANKRD30B, METTL16, MTA1, CD300E, MTA2, NFATC1, CHD4, TUB, MEF2D, GINS4, ALPL, BCAT1, PRMT1, NR3C1, SIN3A, ZRANB2, SSBP2, PPM1B, MAFA, MAT2A, DUT, MSI2,
RBM8A, BUB3, IFT88, SPATA16, CHD5, CBFB, PLAA, NCAPD2, NUDT21, STK39, CNTLN, SMYD3, RIN1, ELF1, ZNF217, PLD2, MIF, IFNAR1, TRIM33, SET, POLR2I, POLR2A, NCBP1, ADO, REPS1,
POLR2B, OASL, TAF5, LINC00428, MYO18A, CDK2AP1, SATB1, HDAC1, ID3, MAPK14, NOSIP, CCND3, MMRN1, NCOR1, PUS7, CNOT1, RPP38, TOP2B, MBNL1, GAB1, AGK, MMAA, AURKB

Lower abundance (98):
- ADAM17 (ADAM metallopeptidase domain 17)
- ALG11 (ALG11 alpha-1,2-mannosyltransferase)
- ARMC10 (armadillo repeat containing 10)
- ARSA (arylsulfatase A)
- ATF4 (activating transcription factor 4)
- ATP4A (ATPase H+/K+ transporting subunit alpha)
- BCKDK (branched chain keto acid dehydrogenase kinase)
- CALCOCO2 (calcium binding and coiled-coil domain 2)
- CDK5RAP3 (CDK5 regulatory subunit associated protein 3)
- CEP85 (centrosomal protein 85)
- CHMP6 (charged multivesicular body protein 6)
- CLCC1 (chloride channel CLIC like 1)
- CLMN (calmin)
- CLPP (caseinolytic mitochondrial matrix peptidase proteolytic subunit)
- CPLX2 (complexin 2)
- CRAT (carnitine O-acetyltransferase)
- CTSZ (cathepsin Z)
- CTU1 (cytosolic thiouridylase subunit 1)
- DDRGK1 (DDRGK domain containing 1)
- DENND4C (DENN domain containing 4C)
- DESI1 (desumoylating isopeptidase 1)
- DHX57 (DExH-box helicase 57)
- DLST (dihydrolipoamide S-succinyltransferase)
- DNAJC10 (DnaJ heat shock protein family (Hsp40) member C10)
- DPM1 (dolichyl-phosphate mannosyltransferase subunit 1, catalytic)
- DPM3 (dolichyl-phosphate mannosyltransferase subunit 3, regulatory)
- EPHB4 (EPH receptor B4)
- EXOSC10 (exosome component 10)
- EXOSC4 (exosome component 4)
- FGFR1OP2 (FGFR1 oncogene partner 2)
- FKBP15 (FKBP prolyl isomerase family member 15)
- FKBP2 (FKBP prolyl isomerase 2)
- FUT8 (fucosyltransferase 8)
- GOLGA1 (golgin A1)
- GOLGA5 (golgin A5)
- GOLM1 (golgi membrane protein 1)
- GPSM3 (G protein signaling modulator 3)
- GUF1 (GTP binding elongation factor GUF1)
- HACL2 (2-hydroxyacyl-CoA lyase 2)
- HTRA2 (HtrA serine peptidase 2)
- IGF2BP2 (insulin like growth factor 2 mRNA binding protein 2)
- INPP4A (inositol polyphosphate-4-phosphatase type I A)
- ISCU (iron-sulfur cluster assembly enzyme)
- KANK1 (KN motif and ankyrin repeat domains 1)
- KIFBP (kinesin family binding protein)
- KRT75 (keratin 75)
- LGALS8 (galectin 8)
- LOXL4 (lysyl oxidase like 4)
- LPCAT2 (lysophosphatidylcholine acyltransferase 2)
- LRSAM1 (leucine rich repeat and sterile alpha motif containing 1)
- MFF (mitochondrial fission factor)
- MGLL (monoglyceride lipase)
- MICU1 (mitochondrial calcium uptake 1)
- MRPL43 (mitochondrial ribosomal protein L43)
- MRPS11 (mitochondrial ribosomal protein S11)
- MRPS7 (mitochondrial ribosomal protein S7)
- NAT14 (N-acetyltransferase 14 (putative))
- NDUFB10 (NADH:ubiquinone oxidoreductase subunit B10)
- NUBPL (NUBP iron-sulfur cluster assembly factor, mitochondrial)
- NUCB1 (nucleobindin 1)
- NUDT19 (nudix hydrolase 19)
- PALS1 (protein associated with LIN7 1, MAGUK p55 family member)
- PI4KA (phosphatidylinositol 4-kinase alpha)
- PISD (phosphatidylserine decarboxylase)
- PLCH1 (phospholipase C eta 1)
- PLXNB2 (plexin B2)
- PNPLA6 (patatin like domain 6, lysophospholipase)
- POR (cytochrome p450 oxidoreductase)
- PRADC1 (protease associated domain containing 1)
- PROM2 (prominin 2)
- PTDSS2 (phosphatidylserine synthase 2)
- RAB15 (RAB15, member RAS oncogene family)
- RAB23 (RAB23, member RAS oncogene family)
- RNF185 (ring finger protein 185)
- S100A10 (S100 calcium binding protein A10)
- SEC61B (SEC61 translocon subunit beta)
- SLC39A14 (solute carrier family 39 member 14)
- SLC39A6 (solute carrier family 39 member 6)
- SMG6 (SMG6 nonsense mediated mRNA decay factor)
- SPG7 (SPG7 matrix AAA peptidase subunit, paraplegin)
- SPRYD4 (SPRY domain containing 4)
- STX12 (syntaxin 12)
- SYNJ2BP (synaptojanin 2 binding protein)
- TAMM41 (TAM41 mitochondrial translocator assembly and maintenance homolog)
- TAX1BP3 (Tax1 binding protein 3)
- THBS2 (thrombospondin 2)
- TJP1 (tight junction protein 1)
- TMCO1 (transmembrane and coiled-coil domains 1)
- TMED2 (transmembrane p24 trafficking protein 2)
- TMED7 (transmembrane p24 trafficking protein 7)
- TMEM223 (transmembrane protein 223)
- TOR1A (torsin family 1 member A)
- TOR1AIP2 (torsin 1A interacting protein 2)
- TOR3A (torsin family 3 member A)
- TXNDC15 (thioredoxin domain containing 15)
- UBXN6 (UBX domain protein 6)
- VPS53 (VPS53 subunit of GARP complex)
- VTI1A (vesicle transport through interaction with t-SNAREs 1A)
